Organism: Xenopus laevis
Source: Gene Ontology annotations
Aspect: molecular function
Evidence codes: IEA electronic annotation

Genes annotated directly: enables, IEA (5):
acaa1.L acaa2.L scp2.L hadhb.L hadhb.S

Further genes annotated to more specific terms (3):
- acat2.L
- acat1.S
- acat1.L

GO term: acetyl-CoA C-acyltransferase activity
Catalysis of the reaction: acyl-CoA + acetyl-CoA = CoA + 3-oxoacyl-CoA.
Identifier: GO:0003988
Synonyms: 2-keto-acyl thiolase activity; 3-ketoacyl coenzyme A thiolase activity; 3-ketoacyl-CoA thiolase activity; 3-ketothiolase activity; acetoacetyl-CoA beta-ketothiolase activity; acetyl-CoA acyltransferase activity
Parent terms: is a acyltransferase activity, transferring groups other than amino-acyl groups
Child terms with annotated genes: acetyl-CoA C-acetyltransferase activity (4)
